Organism: Homo sapiens
Source: Harmonizome dataset Pathway Commons Protein-Protein Interactions
Set type: interacting protein
Association: protein-protein associations from low-throughput or high-throughput protein-protein interaction data
Measurement: association by data aggregation

Genes (1337):
AAK1 AARS1 ABAT ABCC3 ABCE1 ABCF1 ABHD10 ABHD16A ABL2 ACAA1 ACACA ACAD9 ACADVL ACAT1 ACER3 ACLY ACO2 ACOT13 ACOX3 ACP1 ACSM3 ACTB ACTBL2 ACTC1 ACTG1
ACTG2 ACTN1 ACTN4 ACTR3 ACVR1 ACVR1B ACVR2B ADAM28 ADAMTSL4 ADAR ADCK1 ADK ADRB2 ADSL AFDN AFF4 AGFG1 AGR2 AHCY AHNAK AHRR AHSG AIFM1 AIMP2 AK2
AKR1C1 AKR7A2 AKT1 ALB ALDH1B1 ALDOB ALDOC ALPK3 ALYREF ANAPC5 ANAPC7 ANGPT2 ANKAR ANKHD1 ANKRD17 ANP32A ANP32B ANXA1 ANXA2 ANXA3 ANXA5 ANXA6 AP2A1 AP2A2 AP2B1
AP2M1 AP2S1 AP3D1 APEX1 APMAP APOBEC3C APOE APRT ARAF ARAP1 ARCN1 ARF1 ARF3 ARF4 ARF5 ARF6 ARHGAP1 ARHGEF1 ARL2 ARPC3 ARPC4 ASNS ASPH ASS1 ATAD3A
ATAD3B ATF2 ATIC ATP1A1 ATP2A2 ATP2A3 ATP5F1A ATP5F1B ATP5F1C ATP5ME ATP5PO ATP6V1B2 ATP6V1E1 ATP6V1G2 ATXN2L AURKA AURKB AZI2 BAG2 BAG6 BASP1 BCAP31 BCAT2 BMP2K BMPR1A
BOLA2 BPNT1 BRAF BRD3 BRD4 BROX BSG BTF3 BTK BUB3 BYSL BZW1 BZW2 C1QBP C2CD5 CAB39 CAB39L CACNA1A CACYBP CAD CALB1 CALCOCO2 CALM1 CALML3 CALR
CALU CAMK2B CAMK2D CAMK2G CAMKK2 CAND1 CANX CAP1 CAPN1 CAPN5 CAPNS1 CAPZA1 CAPZB CBL CBR1 CBX3 CCNH CCT2 CCT3 CCT4 CCT5 CCT6A CCT7 CCT8 CD2AP
CD44 CDC73 CDIPT CDK1 CDK12 CDK2 CDK5 CDK7 CDK9 CELF2 CEP290 CFL1 CHCHD3 CHD4 CHMP2A CHMP4B CIRBP CKAP4 CKAP5 CKB CKM CKMT1A CLIC1 CLIC2 CLIC5
CLINT1 CLK1 CLNS1A CLPB CLTA CLTB CLTC CLTCL1 CLU CMBL CNBP CNDP2 CNN2 CNOT1 CNTNAP2 COASY COLGALT1 COMT COPA COPB1 COPE COPG1 COQ8A CORO1B CORO1C
CPLX1 CPNE1 CPS1 CPSF6 CPSF7 CRISPLD2 CRKL CS CSE1L CSK CSNK1A1 CSNK1A1L CSNK1D CSNK1E CSNK1G3 CSNK2A1 CSNK2A2 CSNK2B CSTF1 CTNNB1 CTNND1 CTSB CTSD CTSH CTTN
CUL1 CUL2 CUL3 CUL4B CUTA CYC1 CYCS DAB2 DAGLB DARS1 DAZAP1 DCD DCK DCPH1 DCTPP1 DDAH1 DDOST DDR1 DDX1 DDX17 DDX18 DDX21 DDX39B DDX3X DDX42
DDX47 DDX5 DDX6 DECR1 DES DHX15 DHX29 DHX30 DHX9 DIAPH1 DIMT1 DLD DNAJA1 DNAJB1 DNAJC7 DNM1 DNM1L DNM2 DOK1 DOK2 DPP3 DPYSL2 DRC4 DRG1 DSG1
DSP DTD1 DYNC1H1 DYNLL1 DYRK1A EBNA1BP2 ECH1 ECPAS EDC4 EEF1A1 EEF1A1P5 EEF1A2 EEF1B2 EEF1D EEF1E1 EEF1G EEF2 EFTUD2 EGFR EIF2A EIF2AK1 EIF2AK4 EIF2S1 EIF2S2 EIF2S3
EIF3A EIF3B EIF3D EIF3E EIF3F EIF3H EIF3I EIF3J EIF3K EIF3L EIF3M EIF4A1 EIF4E EIF4G1 EIF4G2 EIF4G3 EIF4H EIF5 EIF5A EIF5A2 EIF5AL1 EIF5B EIF6 ELAVL1 ELP6
EMD EMG1 ENO1 ENO3 EPB41 EPHB1 EPHB2 EPHB4 EPN1 EPRS1 EPS15 ERC2 ERLIN2 ERO1A ERP29 ESD ESYT1 ESYT2 ETF1 ETFA EXOC1 EXOC3 EXOC4 EZR FABP4
FANCA FAR1 FARSB FASN FAU FBL FBXO2 FBXO32 FCGBP FDFT1 FEN1 FER FERMT2 FERMT3 FGFR1 FH FIS1 FKBP10 FKBP1A FKBP4 FLG2 FLNA FLNB FLNC FLOT1
FLOT2 FN1 FRYL FSCN1 FUBP1 FUBP3 FUS FYCO1 FYN G3BP1 G6PD GABARAP GAK GALE GALK1 GALNT6 GANAB GAPDH GAPVD1 GAR1 GARS1 GART GCN1 GDI1 GDI2
GEMIN2 GEMIN4 GFM1 GFPT1 GLB1 GLRX3 GLS GLUD1 GLUD2 GMPS GNAI1 GNAI2 GNAI3 GNB1 GNB1L GNB2 GOT1 GPC4 GPD2 GPI GRAMD1A GRB10 GRB2 GRPEL1 GSK3A
GSK3B GSN GSTK1 GSTM1 GSTO1 GSTP1 GTF2B GTF3C4 GTPBP4 GUK1 H1-1 H1-10 H1-2 H1-4 H1-5 H1-6 H2AC1 H2AX H2AZ2 H2BC11 H2BC12L H2BC13 H3-4 H4C6 HADHA
HADHB HBA2 HBE1 HBG1 HBG2 HBZ HCK HDAC1 HDAC5 HDHD5 HEATR1 HEBP2 HEXA HIBCH HIP1R HIPK1 HIRIP3 HK1 HK2 HMGA1 HMGB1 HMGB2 HNRNPA0 HNRNPA1 HNRNPA2B1
HNRNPA3 HNRNPAB HNRNPC HNRNPD HNRNPDL HNRNPF HNRNPH1 HNRNPH2 HNRNPH3 HNRNPK HNRNPL HNRNPM HNRNPR HNRNPU HP1BP3 HRNR HSD17B10 HSD17B3 HSP90AA1 HSP90AB1 HSP90B1 HSPA1B HSPA1L HSPA5 HSPA6
HSPA8 HSPA9 HSPB1 HSPD1 HSPE1 HSPG2 HSPH1 HUWE1 HYOU1 IARS1 IARS2 IDH1 IDH2 IDI1 IGF2BP1 IGF2BP2 IGF2BP3 IGF2R IGHG1 IGKC IL20RA ILF2 ILF3 ILK IMMT
IMPDH2 INPP4B INPPL1 IPO4 IPO5 IPO7 IQCB1 IQGAP1 IQGAP3 IRS4 ISG15 IST1 ITGA11 ITGA2 ITGA4 ITGA5 ITGAV ITGB1 ITGB4 JAK1 JAK2 JUP KANK2 KARS1 KEAP1
KHSRP KIDINS220 KIF2C KIT KPNA2 KPNB1 KRT1 KRT10 KRT16 KRT18 KRT19 KRT2 KRT31 KRT33B KRT34 KRT5 KRT6A KRT7 KRT77 KRT8 KRT81 KRT85 KRT9 KYNU LARP1
LARS1 LASP1 LCP1 LDHA LDHAL6A LDHB LGALS1 LGALS3BP LGALS4 LGALS7B LIG4 LIMK1 LIMK2 LMNA LONP1 LOX LPCAT2 LRBA LRPPRC LRRC15 LRRC59 LSM12 LSM14A LSM2 LSM3
LSM4 LSM6 LTN1 LYN LYPLA1 LYPLA2 MACF1 MACROD1 MACROH2A1 MAG MAP1B MAP2K2 MAP2K6 MAP3K11 MAP3K2 MAP3K3 MAP3K4 MAP4 MAP4K2 MAP4K5 MAPK1 MAPK13 MAPK14 MAPK3 MAPK6
MAPK9 MAPRE1 MARCKS MARK2 MARK3 MARK4 MARS1 MATR3 MBNL1 MCM2 MCM3 MCM4 MCM5 MCM6 MCM7 MDH1 MDH2 MDM2 MDN1 MED14 MELK MEMO1 MEPCE MIF MLH1
MLLT1 MMP2 MNAT1 MOGS MPP1 MRPL13 MRPL16 MRPL19 MRPL43 MRPS23 MRPS28 MRPS34 MRPS6 MRTO4 MSI2 MSN MSR1 MTHFD1 MTOR MUC2 MYBBP1A MYDGF MYG1 MYH10 MYH14
MYH2 MYH4 MYH9 MYL12B MYL4 MYL6 MYO1C MYOC NAA15 NAA38 NACA NANS NAP1L1 NAP1L4 NAPA NAPG NARS1 NASP NAT10 NAXE NCBP1 NCF4 NCK2 NDFIP2 NDRG1
NDUFA2 NDUFA5 NDUFA9 NDUFS1 NDUFS3 NDUFS8 NDUFV2 NECAP2 NEFM NEK11 NEK9 NHERF1 NHP2 NIF3L1 NIPSNAP2 NLK NME1 NME2 NME2P1 NONO NOP56 NOP58 NPEPPS NPM1 NQO1
NQO2 NRF1 NSDHL NSUN2 NT5C3B NTPCR NTRK1 NUCLEOLIN NUDC NUDT21 NUDT3 NUMA1 NUP155 NUP188 NUP205 NUP210 NUP214 NUP93 OAT OLA1 OPA1 OSBPL10 OTUB1 OXCT1 OXSR1
P3H1 P4HA2 P4HB PA2G4 PABPC1 PABPC4 PAFAH1B1 PAFAH1B2 PAFAH1B3 PAICS PAK4 PARP1 PARP12 PARVA PCBP1 PCBP2 PCBP3 PCK2 PCM1 PCMT1 PCNA PCP4 PCP4L1 PDAP1 PDCD10
PDCD5 PDCD6 PDCD6IP PDE4A PDHA1 PDHB PDIA3 PDIA4 PDIA6 PDLIM5 PDPK1 PEA15 PEBP1 PEF1 PELP1 PFDN2 PFKL PFKP PFN1 PGAM1 PGAM2 PGAM4 PGAM5 PGD PGK1
PGM2 PHB1 PHB2 PHGDH PI4KA PIAS4 PICALM PIK3CA PIK3R2 PIN1 PIP4K2C PKLR PKM PKMYT1 PKN1 PKN3 PLCB3 PLD2 PLEC PLK4 PLOD1 PLPP2 PLS3 PMS2 PMVK
PNP POFUT1 POLR1C POLR2C PPA1 PPIA PPIB PPID PPIF PPIH PPIL1 PPP1CA PPP1CB PPP1CC PPP2CA PPP2R1A PPP2R2D PPP3R1 PPT1 PRDX1 PRDX2 PRDX3 PRDX4 PRDX5 PRDX6
PRKAA1 PRKAB1 PRKAB2 PRKAR2A PRKCA PRKCB PRKCD PRKCQ PRKCSH PRKD1 PRKD2 PRKDC PRMT1 PRMT5 PRPF19 PRPF3 PRPF31 PRPF4 PRPF8 PRPS2 PRRC2C PRXL2A PSAT1 PSMA1 PSMA2
PSMA3 PSMA4 PSMA5 PSMA6 PSMA7 PSMB1 PSMB2 PSMB3 PSMB4 PSMB5 PSMB6 PSMB7 PSMC1 PSMC5 PSMC6 PSMD1 PSMD11 PSMD13 PSMD2 PSMD3 PSMD4 PSMD6 PSME3 PSMG1 PSMG2
PTBP1 PTGDS PTGES2 PTGES3 PTK2 PTK2B PTMA PTP4A2 PTPN1 PTPN11 PTPN18 PTPN23 PTPRH PUF60 PUM1 PUS1 PYCR1 PYCR2 PYGB QARS QDPR QKI RAB10 RAB11A RAB11B
RAB14 RAB1A RAB2A RAB2B RAB35 RAB3C RAB5C RAB7A RAC1 RAC2 RACK1 RAD23B RAD52 RAE1 RALY RAN RAP1B RAP2B RAP2C RAPGEFL1 RARS1 RAVER1 RBBP4 RBM12 RBM14
RBM3 RBM4 RBMX RCC1 RCC2 RCN2 RFC4 RHOC RIPK2 RMDN1 RNF40 RNH1 RPA1 RPA2 RPA3 RPL10 RPL10A RPL11 RPL12 RPL13 RPL13A RPL14 RPL15 RPL17 RPL18
RPL21 RPL22 RPL23 RPL23A RPL24 RPL27A RPL28 RPL29 RPL3 RPL30 RPL31 RPL32 RPL35 RPL36 RPL38 RPL4 RPL5 RPL6 RPL7 RPL7A RPL8 RPLP0 RPLP2 RPN1 RPN2
RPS10 RPS11 RPS13 RPS14 RPS15 RPS15A RPS16 RPS18 RPS19 RPS2 RPS20 RPS21 RPS23 RPS24 RPS25 RPS26 RPS27 RPS28 RPS3 RPS3A RPS4X RPS5 RPS6 RPS6KA1 RPS6KA2
RPS6KA3 RPS7 RPS8 RPS9 RPSA RRBP1 RSL1D1 RSU1 RTCB RTN4 RTRAF RUVBL1 RUVBL2 S100A10 S100A11 S100A2 S100A4 S100A7 S100A8 SACK1A SAP18 SAR1A SARS1 SCRIB SDCBP
SDHA SDHB SEC13 SEC16A SEC22B SEC23A SEC23B SEC24C SEC31A SEC61A1 SEC61B SELENBP1 SEPTIN11 SEPTIN2 SEPTIN7 SEPTIN9 SERBP1 SERPINF1 SERPINH1 SET SF1 SF3A3 SF3B1 SF3B3 SFN
SFPQ SFXN1 SGPL1 SH3BGRL2 SHC1 SHMT2 SIK2 SIK3 SIN3A SIPA1 SKP1 SLC25A1 SLC25A12 SLC25A13 SLC25A23 SLC25A3 SLC25A5 SLC25A6 SLC2A1 SLC3A2 SLC5A3 SLK SMAP2 SMARCA4 SMARCA5
SMCHD1 SMN2 SNAP23 SNAP29 SND1 SNRNP200 SNRNP70 SNRPA SNRPA1 SNRPB SNRPD1 SNRPD2 SNRPD3 SNRPE SNRPF SNU13 SNX3 SOD2 SPATA24 SPEG SPTAN1 SPTBN1 SQOR SQSTM1 SRC
SRI SRM SRP14 SRP9 SRRM2 SRSF1 SRSF3 SRSF6 SRSF9 SSB SSBP1 SSRP1 ST13 STAP2 STAT5B STIP1 STK16 STMN1 STOM STON2 STRAP STX4 STXBP1 STXBP3 SUB1
SUMF2 SUMO2 SUMO3 SUMO4 SUPT5H SUZ12 SVOPL SYK SYN2 SYNCRIP SYNE1 TACSTD2 TAF15 TAGLN TAGLN2 TALDO1 TANK TAOK1 TAOK3 TARDBP TARS1 TBK1 TBKBP1 TCERG1 TCP1
TEC TERF1 TESK2 TFAM TFG TFRC TGFBR1 TGM2 THBS1 THOC2 TIA1 TIAL1 TIMM44 TIMM9 TK1 TKT TLN1 TMED10 TMEM94 TMPO TMSB4X TMX1 TNFRSF14 TNIK TNK1
TNK2 TNPO1 TNPO2 TNPO3 TOMM34 TOP1 TOR1A TOR1B TPI1 TPM1 TPM3 TPM4 TPR TPRG1L TRAP1 TRAPPC3 TRIM21 TRIM23 TRIM25 TRIM28 TRIM63 TTC9C TTLL12 TTN TUBA1A
TUBA1B TUBA1C TUBA3C TUBA4A TUBA4B TUBB TUBB1 TUBB2A TUBB3 TUBB4B TUBB6 TUBB8 TUFM TUT1 TWF2 TXN TXN2 TXNDC12 TXNDC5 TYK2 TYMS U2AF1 UBA1 UBAP2L UBC
UBE2K UBE2L3 UBE2M UBE2N UBE2NL UBE2V1 UBE3B UBL5 UBR4 UCHL1 UCK2 UGDH ULK3 UPF1 UQCRC1 UQCRC2 USP15 USP39 VAMP2 VAMP8 VAPA VARS1 VASP VAT1 VCAM1
VCL VCP VDAC1 VDAC2 VDAC3 VIM VPS26A VPS28 VPS35 VPS45 VPS51 VSIG8 VTA1 WDR1 WEE1 WRNIP1 XPO1 XPO5 XPOT XRCC5 XRCC6 XRN1 YBX1 YBX3 YES1
YTHDF2 YWHAB YWHAE YWHAG YWHAH YWHAQ YWHAZ ZC3H18 ZER1 ZNFX1 ZW10 ZYX

Gene list: ALDOA
aldolase A, fructose-bisphosphate. The protein encoded by this gene, Aldolase A (fructose-bisphosphate aldolase), is a glycolytic enzyme that catalyzes the reversible conversion of fructose-1,6-bisphosphate to glyceraldehyde 3-phosphate and dihydroxyacetone phosphate. Three aldolase isozymes (A, B, and C), encoded by three different genes, are differentially expressed during development. Aldolase A is found in the developing embryo and is produced in even greater amounts in adult muscle. Aldolase A expression is repressed in adult liver, kidney and intestine and similar to aldolase C levels in brain and other nervous tissue. Aldolase A deficiency has been associated with myopathy and hemolytic anemia. Alternative splicing and alternative promoter usage results in multiple transcript variants. Related pseudogenes have been identified on chromosomes 3 and 10. [provided by RefSeq, Aug 2011] (NCBI Entrez Gene Database, 226)
Link: http://www.ncbi.nlm.nih.gov/gene/226
